Gene set: BL2749 (SNW1)
Species: Homo sapiens
Database: Harmonizome dataset NURSA Protein Complexes
Set type: protein complex
Association: protein-protein complex associations by identification of protein in complex recovered using IP-MS
Measurement: protein complex by immuno-precipitation followed by mass spectrometry

Genes (37):
PCMT1, EEF1A1, HSPA8, PCBP1, AASDH, RUVBL1, TUBB, TUBB4B, LMNA, EEF1G, TRIM28, HNRNPK, SAAL1, TMEM200A, RAVER1, PARP1, SNW1, TUBA1C, SPAG9, RBBP4, HSPA5, NPM1, DDX39A, HSPA1A, H2BC3,
RUVBL2, PCBP2, MAD1L1, GTF2I, PTPN1, EIF4A1, HSP90AB1, DCD, SEPTIN8, ACTB, DDX5, EEF2
